GO term: chitinase activity
Species: Dictyostelium discoideum
Database: Gene Ontology annotations
Description: Catalysis of the hydrolysis of (1->4)-beta linkages of N-acetyl-D-glucosamine (GlcNAc) polymers of chitin and chitodextrins.
Identifier: GO:0004568
Parent terms: is a hydrolase activity, hydrolyzing O-glycosyl compounds
Child terms with annotated genes: endochitinase activity (2)
Aspect: molecular function
Evidence codes: IBA biological aspect of ancestor

Genes annotated directly (1):
- DDB_G0278171 (hypothetical protein): enables, IBA

Further genes annotated to more specific terms (2):
DDB_G0268090, DDB_G0278071
